# LEVONORGESTREL

Organism: Homo sapiens
Source: DGIdb

Targets (6):
- ADAMTS10 (ADAM metallopeptidase with thrombospondin type 1 motif 10): PharmGKB
- CYP2B6 (cytochrome P450 family 2 subfamily B member 6): PharmGKB
- ESR1 (estrogen receptor 1): TEND, TdgClinicalTrial
- PGR (progesterone receptor): agonist; ChEMBL, GuideToPharmacology, TEND, TTD, TdgClinicalTrial
- SRD5A1 (steroid 5 alpha-reductase 1): TdgClinicalTrial
- TP53 (tumor protein p53): PharmGKB
